GO term: cellular response to zinc ion
Species: Aspergillus nidulans FGSC A4
Database: Gene Ontology annotations
Description: Any process that results in a change in state or activity of a cell (in terms of movement, secretion, enzyme production, gene expression, etc.) as a result of a zinc ion stimulus.
Identifier: GO:0071294
Synonyms: cellular response to zinc
Parent terms: is a response to zinc ion; is a cellular response to metal ion
Aspect: biological process
Evidence codes: IMP mutant phenotype

Genes annotated directly (1):
- ANIA_08021 (protein vmaA): acts upstream of or within, IMP PMID:14993324
